Organism: Homo sapiens
Source: Harmonizome dataset DISEASES Curated Gene-Disease Association Evidence Scores 2025
Set type: disease
Association: gene-disease associations by integrating evidence from manual literature curation
Measurement: association by literature curation

Genes (34):
- PCDHA13 (protocadherin alpha 13)
- RNF43 (ring finger protein 43)
- NRAS (NRAS proto-oncogene, GTPase)
- NF1 (neurofibromin 1)
- TERT (telomerase reverse transcriptase)
- IDH2 (isocitrate dehydrogenase (NADP(+)) 2)
- IDH1 (isocitrate dehydrogenase (NADP(+)) 1)
- EGFR (epidermal growth factor receptor)
- ERBB3 (erb-b2 receptor tyrosine kinase 3)
- PTEN (phosphatase and tensin homolog)
- PIK3CA (phosphatidylinositol-4,5-bisphosphate 3-kinase catalytic subunit alpha)
- CDK6 (cyclin dependent kinase 6)
- PBRM1 (polybromo 1)
- LAMA2 (laminin subunit alpha 2)
- ARAF (A-Raf proto-oncogene, serine/threonine kinase)
- NDC80 (NDC80 kinetochore complex component)
- KMT2C (lysine methyltransferase 2C)
- FGFR2 (fibroblast growth factor receptor 2)
- BAP1 (BRCA1 associated deubiquitinase 1)
- KRAS (KRas proto-oncogene, GTPase)
- RB1 (RB transcriptional corepressor 1)
- MET (MET proto-oncogene, receptor tyrosine kinase)
- PTPN3 (protein tyrosine phosphatase non-receptor type 3)
- RADIL (Rap associating with DIL domain)
- BRAF (B-Raf proto-oncogene, serine/threonine kinase)
- TSC1 (TSC complex subunit 1)
- TP53 (tumor protein p53)
- PEG3 (paternally expressed 3)
- SMAD4 (SMAD family member 4)
- GNAS (GNAS complex locus)
- BRCA1 (BRCA1 DNA repair associated)
- BRCA2 (BRCA2 DNA repair associated)
- ROBO2 (roundabout guidance receptor 2)
- ARID1A (AT-rich interaction domain 1A)

Gene set: Cholangiocarcinoma
